# intracranial berry aneurysm 12

Organism: Homo sapiens
Source: Alliance of Genome Resources disease annotations
Evidence codes: IAGP association of genotype and phenotype

An intracranial berry aneurysm that is characterized by rupture of an intracranial aneurysm, an outpouching or sac-like widening of a cerebral artery, leads to a subarachnoid hemorrhage, a sudden-onset disease that can lead to severe disability and death and that has material basis in heterozygous mutation in the THSD1 gene on chromosome 13q14.

Associated genes (1):
- THSD1 (thrombospondin type 1 domain containing 1): implicated, IAGP

Identifier: DOID:0080975
Synonyms: ANIB12
Parent terms: is a intracranial berry aneurysm
